Disease: orofaciodigital syndrome IV
Species: Rattus norvegicus
Database: Rat Genome Database disease ontology annotations
Description: An orofaciodigital syndrome that is characterized by dysmorphic facies, the development of harmartomas of the tongue, polydactyly and limb dysplasia, has material basis in autosomal recessive inheritance of mutations in the TCTN3 gene.
Identifier: DOID:0060374
Synonyms: Baraitser-Burn syndrome; Mohr-Majewski Syndrome; OFD4; OFDS IV; OFD Syndrome, Baraitser-Burn Type; OFD syndrome with tibial defects
Parent terms: is a autosomal recessive disease; is a orofaciodigital syndrome
Evidence codes: ISO sequence orthology

Genes annotated directly (1):
- Tctn3 (tectonic family member 3): ISO from CTD; ISO from OMIM; ISO from ClinVar PMID:16199547
